Organism: Homo sapiens
Source: Rat Genome Database disease ontology annotations
Evidence codes: EXP inferred from experiment

Genes annotated directly (3):
- PDGFRA (platelet derived growth factor receptor alpha): EXP from CTD PMID:11023856
- TGFB2 (transforming growth factor beta 2): EXP from CTD PMID:9217007
- TGFB3 (transforming growth factor beta 3): EXP from CTD PMID:7493022

Further genes annotated to more specific terms (59):
DNAI1, CIROZ, AP1B1, STRIP1, DRC1, GNB5, IFT88, CHD7, ADAMTS14, DAW1, DNAAF2, SPAG1, DNAAF3, CCDC39, BCLAF1, PIK3C2G, BORCS6, TLCD3A, WDR81, FREM2, KMT2D, FOXJ1, DNAAF4, DNAH5, ODAD1,
ANKRD1, MBL2, DNAH11, FGFR3, FOXP1, DNAAF19, PIGN, SLIT2, LSM10, GART, KCNN4, CCDC40, MYRF, FRAS1, PTPN14, RSPH1, MED23, DYNC2H1, GRIP1, ZXDA, TXNL4A, WNT4, FREM1, MPC1, SMCHD1,
FGFR2, ODAD2, AIPL1, SLC12A2, DNAI2, ODAD3, RSPH4A, SMAD2, MYO18B

Disease: Respiratory System Abnormalities
Congenital structural abnormalities of the respiratory system.
Identifier: DOID:9007870
Synonyms: Respiratory System Abnormality
Parent terms: is a respiratory system disease; is a Congenital Abnormalities
Child terms with annotated genes: Kartagener syndrome (23); Fraser syndrome (17); laryngostenosis (1); scimitar syndrome (7); Bronchogenic Cyst (1); 46,XX Sex Reversal with Dysgenesis of Kidneys, Adrenals, and Lungs (1); choanal atresia (10)
